Organism: Homo sapiens
Source: ChEA3 tissue library, ovary
Content: genes co-expressed with the factor in samples of this tissue

Co-expressed genes (300):
FRG2LP, AC019178.2, OR2T11, RP11-38O14.5, IL3, FGGY, SIGLEC30P, RP11-618I10.4, TAAR3P, HLFP1, MAPK6P2, ARL6IP1P2, RP11-790I12.6, RPL32P35, CFL1P5, GRHL3, UGT1A12P, IFIT6P, RP11-618N24.1, RP11-571M6.15, RP11-476C8.2, SETP6, RP11-545G3.2, METTL15P1, RP11-680L20.1,
RP11-697H10.1, SMYD1, RP11-151H2.3, CIROZ, AC013429.5, RP11-35N6.6, MTND5P2, ACOD1, ZNF596, RPL17P17, PKD1L2, RPL7P35, AC018463.4, CPHL1P, AC016582.2, FAM90A11, KRT18P15, TUBB8P6, RP5-1000K24.2, FCN3, RBM22P13, G6PC2, RP11-429A20.2, CECR2, CH17-53B9.2,
RP11-472I20.6, AC009967.3, CLVS1, MRPL57P8, CTA-246H3.8, BOLL, CTC-359D24.3, ADAM3A, RP11-488C13.1, FAM227B, RP11-346C16.1, COX20, PLA2G4B, EIF5AP4, ST13P2, TEX29, PHB1P2, RP11-404G16.2, NHP2P1, PHB1P7, GJB7, OR6J1, U47924.6, KRT18P9, HMGN1P14,
UBXN8, GPR52, RP11-325E5.4, PLD5, NEUROD6, RP11-10A2.1, MTND4P16, RP11-324H7.1, BIVM-ERCC5, SLC35D4, CAPN3, LRRC63, ERICH5, PRR18, SKP1P1, DNAAF4, AC004953.1, FYTTD1P1, AC005477.1, FOXI2, APOC4, GLT1D1, TNPO1P1, HSCB, TBC1D13,
SLCO1B7, SAR1AP1, MAPK6P4, RPL5P5, LRRFIP1P1, KLHL7, MYL6BP1, IVL, ILDR2, TPT1P5, RPSAP21, SRARP, RP11-1221G12.2, UBE2D3P1, C3orf22, GPR37, CTD-2104P17.1, NEK2P4, RP11-345P4.6, VSIG1, TMEM220, LDHAL6A, RPS4XP8, GEMIN2, CARD14,
GSC, THEM4, FLJ42102, ENOX1, LRRC46, AC073551.1, TUBG2, TMEM161B, SLC41A2, MTATP8P1, ANKRD7, AKAP7, STAT4, AGGF1P1, DUSP7, CEP19, DRD1, AMDHD1, DCAF8L1, BOLA2P2, MT1B, ZNF2, DMGDH, MINAR2, RPL7AP34,
NAT2, MTND4P26, TXNDC15, RP11-110J1.2, CTC-451P13.1, SLC17A2, KRT18P36, TUBE1, GOLGA6L5P, AC062016.3, ABCG5, RP1-164F3.8, NME2P1, CACNA2D4, MS4A4E, USP17L10, MTFR2, FTOP1, MIXL1, ADAMTS7P4, ENOSF1, FRG1JP, DIPK2B, RP11-114M5.1, GOT2P2,
SPINK9, NCAPGP1, RP5-1063M23.3, C1GALT1, RP11-10O17.1, PHACTR2P1, TRGC1, GLULP3, CSRNP3, PA2G4P1, YWHAQP5, HLA-DRB7, GS1-21A4.2, SETMAR, LDHAP5, GOT2P3, VEZF1P1, CCND2P1, CKMT2, MTCO3P13, COX6B1P3, XXBAC-BPG116M5.17, ZFAT, LRRN4CL, RP1-152L7.5,
RPL21P122, NKAP, SAXO6, ITIH2, NFX1, HBD, RP11-308D16.2, FAM174B, SLC60A2P1, HAO2, CTD-2623N2.3, SAA4, NABP1, EHBP1, RP11-532F6.2, FAM20A, GOLGA8S, UROC1, FCRL5, PRPF18, SLC26A8, EIF2S2P2, RNF223, RPTN, FAM47E-STBD1,
GRM8, APOBEC2, DNAJC30, AC004386.4, FBP1, FETUB, AL358113.1, OPA3, SIRT5, AC002069.5, RP11-58E21.1, ATE1OSP, CMTR1, RP11-318A15.7, AKR1C4, RP11-810P12.1, ZNF646, ENO1P4, CRIP3, PRR34, GADD45G, STMND1, QTRT2, TRMT10B, RAB6D,
ATP6V0A1, PCYOX1L, RNF115, CFL1P3, HOXB13, GOT2, TBCK, RCBTB2, CNN2P1, CYB5R4, ZNF324B, WI2-89927D4.1, HSD17B13, GRAMD4P8, SULT1B1, CSPG4P12, TEX101, AGMO, RP11-423H2.1, AGXT2, CSN3, NIFKP4, AKAP1, TMEM52B, CPB2,
HABP2, RTKN2, RP11-320L11.2, DLGAP2, VPS26B, CD48, RP3-472M2.2, TMEM138, PSG3, TRIM6, WNT2, LAG3, PACRGL, SLC28A3, SUPT7L, UBE4A, TSC1, TRBV12-4, ORC4, C2orf72, CYP4F8, ADM2, RASA4DP, APOC1P1, KIN

Transcription factor: ZNF583 (zinc finger protein 583)
